intramembranous bone
Danio rerio, ZFIN single-gene phenotypes, by affected structure or process

Bone that forms directly within mesenchyme, and does not replace other tissues.

Identifier: ZFA:0001635
Synonyms: intramembranous bones
Parent terms: is a anatomical entity; is a bone element
Child terms with annotated genes: dermal bone (142); membrane bone (4)
Aspect: zebrafish anatomy

Genes whose perturbation gives this phenotype (3):
- b4galt7 (beta-1,4-galactosyltransferase 7): (intramembranous ossification decreased process quality) AB + MO2-b4galt7 ZDB-PUB-191223-18
- fgfr3 (fibroblast growth factor receptor 3): (ossification decreased magnitude) fgfr3<zf3388/zf3388> (AB) ZDB-PUB-200710-20
- ihha (Indian hedgehog signaling molecule a): (has extra parts of type branchiostegal ray) ihha<hu2131/hu2131> ZDB-PUB-120529-44

Further genes annotated to more specific terms (141):
acvr2aa acvr2ba ahr2 alx3 aqp3a atp2b1a b3gat3 bka bmp1a brpf1 bum ccn2a cdkl5 cfdp1 chd7 clcn7 col11a2 col1a1a col22a1 col9a1c crocc2 cyp26b1 dll4 dml duk
eda edar edn1 emx2 enpp1 evx1 ewsr1a ext2 fgf10a fgf20a fgf8a fosab furina gba1 gdf11 gja1b gnptab golgb1 gpc4 gper1 gpr137ba grem2b hamp hand2 hdac4
hes4 hhip hoxa13a hoxa13b hoxb13a hoxc13a hoxc6a ids itpr1b jag1b jam3b kat2a kat2b kcnj13 kcnk5b kremen1 lef1 lof lrp5 mecom mef2ca meox1 nkx3-2 nomo notch2
nucleolin ostn panx3 pax9 pdlim7 plcb3 polr1c polr1d pou3f3b prdm16 prdm1a prkcz ptch1 pth1a rfc2 rfc5 rmrp rnf2 rspo2 rspo3 sbds scxa sh3pxd2b shoc2 shox
skib slc10a7 slc12a7a slc35b2 slc43a2a smo sox32 sox9a sox9b sp7 spp1 stat3 sumf1 tbx5a tgfb2 tgfb3 tmem38b trpm7 unm_mh18 unm_t30354 unm_t30356 unm_t30363 unm_t30364 unm_t30462 unm_t30463
unm_t30464 unm_t30539 unm_t30609 unm_t30619 unm_t30620 unm_t30634 unm_t30635 unm_t30734 unm_t31259 unm_t31535 unm_tft72 uxs1 vav2 waslb wls wnt16
